Relations of Homo sapiens SNAI3-AS1 in curated interaction databases, through Pathway Commons

SNAI3-AS1 interacts with VIRMA (BioGRID) [PMID 29507755].